Relations of Homo sapiens GACAT2 in curated interaction databases, through Pathway Commons

GACAT2 interacts with TRIM25 (BioGRID) [PMID 29117863].